Disease: Mondini Dysplasia
Species: Rattus norvegicus
Database: Rat Genome Database disease ontology annotations
Description: A congenital inner ear malformation that features hearing loss and a cochlea that contains a normal basal turn and cystic apex, a minimally dilated vestibule, and an enlarged vestibular aqueduct.  This term has also been used to describe multiple variants of cochlear hypoplasia.
Identifier: DOID:9005954
Synonyms: Mondini deformity; Mondini malformation
Parent terms: is a cochlear disease; is a Congenital Abnormalities
Evidence codes: ISO sequence orthology

Genes annotated directly (1):
- Slc26a4 (solute carrier family 26 member 4): ISO PMID:11317356
